Organism: Homo sapiens
Source: Harmonizome dataset Pathway Commons Protein-Protein Interactions
Set type: interacting protein
Association: protein-protein associations from low-throughput or high-throughput protein-protein interaction data
Measurement: association by data aggregation

Genes (7):
- APP (amyloid beta precursor protein)
- IL7R (interleukin 7 receptor)
- IKBKG (inhibitor of nuclear factor kappa B kinase regulatory subunit gamma)
- STAT5A (signal transducer and activator of transcription 5A)
- STAT3 (signal transducer and activator of transcription 3)
- CRLF2 (cytokine receptor like factor 2)
- PRNP (prion protein (Kanno blood group))

Gene list: TSLP
thymic stromal lymphopoietin. This gene encodes a hemopoietic cytokine proposed to signal through a heterodimeric receptor complex composed of the thymic stromal lymphopoietin receptor and the IL-7R alpha chain. It mainly impacts myeloid cells and induces the release of T cell-attracting chemokines from monocytes and enhances the maturation of CD11c(+) dendritic cells. The protein promotes T helper type 2 (TH2) cell responses that are associated with immunity in various inflammatory diseases, including asthma, allergic inflammation and chronic obstructive pulmonary disease. The protein is therefore considered a potential therapeutic target for the treatment of such diseases. Alternative splicing of this gene results in multiple transcript variants. [provided by RefSeq, Jan 2012] (NCBI Entrez Gene Database, 85480)
Link: http://www.ncbi.nlm.nih.gov/gene/85480
